rhot2
Danio rerio, FishEnrichr library GO Biological Process 2018

Set type: genes annotated to a Gene Ontology biological process

Genes (16):
- cdc42ep4a (CDC42 effector protein 4a)
- cdc42ep4b (CDC42 effector protein 4b)
- cdc42l (cell division cycle 42, like)
- eps8l3a (EPS8 signaling adaptor L3a)
- eps8l3b (EPS8 signaling adaptor L3b)
- gna13a (G protein subunit alpha 13a)
- gna13b (G protein subunit alpha 13b)
- pak2a (p21 protein (Cdc42/Rac)-activated kinase 2a)
- pak2b (p21 protein (Cdc42/Rac)-activated kinase 2b)
- pak6b (p21 protein (Cdc42/Rac)-activated kinase 6b)
- rac1a (Rac family small GTPase 1a)
- rac1b (Rac family small GTPase 1b)
- rac1l (Rac family small GTPase 1, like)
- rnd1a (Rho family GTPase 1a)
- sbk3 (SH3 domain binding kinase family, member 3)
- si:dkey-8e10
